Gene set: Neutropenia
Species: Homo sapiens
Database: Harmonizome dataset DISEASES Curated Gene-Disease Association Evidence Scores 2025
Set type: disease
Association: gene-disease associations by integrating evidence from manual literature curation
Measurement: association by literature curation

Genes (9):
- TCIRG1 (T cell immune regulator 1, ATPase H+ transporting V0 subunit a3)
- ELANE (elastase, neutrophil expressed)
- CSF3R (colony stimulating factor 3 receptor)
- HAX1 (HCLS1 associated protein X-1)
- G6PC3 (glucose-6-phosphatase catalytic subunit 3)
- WAS (WASP actin nucleation promoting factor)
- GFI1 (growth factor independent 1 transcriptional repressor)
- VPS45 (vacuolar protein sorting 45 homolog)
- JAGN1 (jagunal vesicle mediated transporter 1)
